# vascular endothelial growth factor receptor-3 signaling pathway

Organism: Sus scrofa
Source: Gene Ontology annotations
Aspect: biological process
Evidence codes: IEA electronic annotation

The series of molecular signals initiated by a ligand binding to a vascular endothelial growth factor receptor-3 (VEGFR-3) on the surface of a target cell, and ending with the regulation of a downstream cellular process, e.g. transcription.

Genes annotated directly (1):
- CLEC14A (C-type lectin domain containing 14A): involved in, IEA

Identifier: GO:0036325
Synonyms: FLT4 signaling pathway; VEGFR-3 signaling pathway; VEGFR3 signaling pathway
Parent terms: is a vascular endothelial growth factor receptor signaling pathway
